PABPC1 (Homo sapiens): relations recorded in MSigDB transcription factor motif sets

PABPC1 has its expression controlled by AHR; ATF4; CEBPG; CREB1; EGR4; ELF1; ELK1; ETS1; FOXM1; GTF3A; HIF1A; HNF1A; MAX; MAZ; MYB; MYC; MYCN; NHLH1; NRF1; PAX4; SP1; SP3; SPI1; SPZ1; TFAP2A.
PABPC1 has its expression controlled by TFAP2C; VDR.